ZNF644 (zinc finger protein 644)
Homo sapiens, ChEA3 tissue library, pancreas

Content: genes co-expressed with the factor in samples of this tissue

Co-expressed genes (300):
ZNF451, RLF, ZNF460, CEP97, PARGP1, RO60, TULP4, ZNF407, ERCC6L2, R3HCC1L, ZNF124, ZNF267, MGA, ALMS1, INO80D, ZNF587B, ZNF484, ZNF724, CEP85L, PTBP2, ZNF625, PHF3, ZNF418, MPHOSPH9, USP45,
ZNF121, ZNF35, YTHDC2, ARID2, ELF2, LCOR, BIRC6, SENP5, GPBP1, HOMER1, ZNF570, ATAD2B, BCLAF1, BRWD1, RAPGEF6, CEP192, ULK4, RBM15, TAS2R30, TET2, TTN, PARG, SP4, TLK2, RALGAPA1P1,
USP3, ZBTB24, USP37, RP11-453N18.1, GDAP2, MMP16, ZNF586, USP15, EVI5, N4BP2, POMK, KCNJ13, ZNF417, RNF169, RPS6KB1, ARHGAP5, WAPL, BRWD3, SYNE1, MED13, ZMYM4, CTDSPL2, ZNF134, ZBTB10, ZNF782,
SLF2, CSNK1G1, HELZ, RP11-526D8.11, TTC21B, FAM169A, JMJD1C, SENP6, RMP64, ZNF614, ZNF555, USP24, RBM39, PRR14L, AKAP5, XRN1, H4C5, DNAH14, INTS8, OTULIN, KIF27, GPATCH2L, TRIM33, GAPVD1, ZNF813,
VCPIP1, CEP83, SGTB, RC3H1, ZNF136, EDRF1, PABPC1P11, ZNF280C, UBR2, ZNF564, ZFP30, SMG1P1, ZNF525, ZNF225, ZRANB3, ZMYM2, SMCHD1, UBE3A, SPAST, RICTOR, CEP78, PIK3C2A, ZNF286A, SHPRH, RBM12B,
ZFX, TET1, SENP1, NEK10, MYO9A, DNAH7, ZNF850, ZNF776, NPAT, BRAP, NCBP3, DDX6, PCM1, ZBTB35, ABHD17B, ZKSCAN2, TOPORS, TUT4, KLHL11, ZNF700, HBS1L, TAS2R46, ZNF543, ZNF606, RP11-213G2.3,
MTRNR2L8, ZNF507, PPP6R3, ZBTB37, PSPC1, CDK13, DYRK1A, LIN7C, ANKRD36BP2, PHC3, QSER1, CEP350, SMG1P3, SNTG2, HAPSTR1, ZNF552, ZGRF1, SDE2, MYSM1, PRPF40A, CRNKL1, CCSAP, SETX, SAMD15, ZNF264,
DCUN1D1, CRLF3, CTC-359D24.3, NPM1P26, KIAA0586, ZNF281, ZNF483, HSPA8P19, RGPD8, RSRC2, USF3, ZNF442, ZNF548, CPLANE1, ZNF711, ZNF557, PHACTR2, MTRNR2L1, AL121578.5, ADNP2, FBXO30, RP11-15H20.8, AFG2A, STAT4, CRHBP,
RP11-10L12.2, RELL1, CCDC141, SRFBP1, REV3L, STXBP4, ANKRD17, AGPAT4, SENP7, DENND4A, ZNF761, HDX, DOCK7, ATXN7, SMG1P4, LRP2BP, ASCC3, DCP2, RP11-274B21.1, GXYLT1P4, RLIM, ZNF195, POU2F1, MDM2, NAA25,
NSD1, GXYLT1P3, MTERF1, ZNF292, CCNT1, CHD1, RAB39A, SP3, RIMBP3C, SBNO1, LCORL, ZFAND4, TPP2, ZNF624, NOL9, ZNF675, MCPH1, TAS2R64P, EFCAB5, AGTPBP1, PBRM1, PBOV1, TENT2, HSPD1P11, PANK3,
ZNF490, ZNF805, H3C1, ZNF597, RBM14-RBM4, PDS5B, UNC13C, HACE1, GCFC2, MTRNR2L11, SOX5, BBS9, INVS, ZNF430, MIB1, MDM4, NHLRC2, CENPC, CDC42EP3P1, TENM1, H2BC8, PRKD3, ZNF778, NAA15, SMG1P5,
RP1-34B20.21, H2BC4, SLC35F4, PDE4D, SETD2, KMT2C, BACH2, RP11-497H16.7, HYCC1, HECW2, SNX25, ERC1, H2AC7, MAP4K3, ZNF655, ZNF845, TBC1D12, USP33, MAP2K4, RPS16P5, ZNF660, OSBPL9, RP11-403I13.4, SMG1P2, UBXN2A
